Organism: Dictyostelium discoideum
Source: Gene Ontology annotations
Aspect: molecular function
Evidence codes: IBA biological aspect of ancestor; IEA electronic annotation; ISS sequence or structural similarity

Genes annotated directly (1):
- mocs1 (molybdenum cofactor synthesis 1): enables, IEA; ISS; IBA

GO term: cyclic pyranopterin monophosphate synthase activity
Catalysis of the reaction: (8S)-3',8-cyclo-7,8-dihydroguanosine 5'-triphosphate = cyclic pyranopterin phosphate + diphosphate.
Identifier: GO:0061799
Parent terms: is a phosphorus-oxygen lyase activity
